transcription-dependent tethering of RNA polymerase II gene DNA at nuclear periphery
Aspergillus nidulans FGSC A4, Gene Ontology annotations

The chromosome organization process in which the DNA sequence containing a gene transcribed by RNA polymerase II is maintained in a specific location at the nuclear periphery. In S. cerevisiae, this process involves cis-acting DNA sequences such as the TATA box and upstream activating sequence (UAS) elements, trans-acting transcriptional activators, and also the 3'-UTR of the transcript.

Identifier: GO:0000972
Parent terms: is a chromosome organization
Child terms with annotated genes: post-transcriptional tethering of RNA polymerase II gene DNA at nuclear periphery (3)
Aspect: biological process
Evidence codes: IBA biological aspect of ancestor

Genes annotated directly (3):
- sonA (protein sonA): involved in, IBA
- ANIA_04293 (protein nup133): involved in, IBA
- ANIA_06738 (protein nup170): involved in, IBA

Further genes annotated to more specific terms (3):
ANIA_01190, ANIA_01238, ANIA_05627
